Embryonic Stem Cell Germ Human
Homo sapiens, Enrichr library CellMarker 2024

Set type: marker genes of a cell type
Resource: http://bio-bigdata.hrbmu.edu.cn/CellMarker/

Genes (9):
CCR4, CD24, CD9, CDH1, FUT4, ITGA6, ITGB1, PROM1, TNFRSF8
